# 12919955-table1

Organism: Homo sapiens
Source: Harmonizome dataset GeneSigDB Published Gene Signatures
Set type: PubMedID
Association: gene-PubMedID associations by PubMedID of publication reporting gene signature
Measurement: association by data aggregation

Genes (65):
- ACD (ACD shelterin complex subunit and telomerase recruitment factor)
- ACER3 (alkaline ceramidase 3)
- ACTR1B (actin related protein 1B)
- ADGRA3 (adhesion G protein-coupled receptor A3)
- AIMP1 (aminoacyl tRNA synthetase complex interacting multifunctional protein 1)
- AKIRIN1 (akirin 1)
- AMACR (alpha-methylacyl-CoA racemase)
- AURKB (aurora kinase B)
- BNIP3L (BCL2 interacting protein 3 like)
- CCDC91 (coiled-coil domain containing 91)
- CELA2A (chymotrypsin like elastase 2A)
- CES3 (carboxylesterase 3)
- CHCHD6 (coiled-coil-helix-coiled-coil-helix domain containing 6)
- CIPC (CLOCK interacting pacemaker)
- CLDN25 (claudin 25)
- CSPG4 (chondroitin sulfate proteoglycan 4)
- DAZAP2 (DAZ associated protein 2)
- ECHDC2 (enoyl-CoA hydratase domain containing 2)
- ENOPH1 (enolase-phosphatase 1)
- ERLIN2 (ER lipid raft associated 2)
- FLII (FLII actin remodeling protein)
- GNG2 (G protein subunit gamma 2)
- IFT22 (intraflagellar transport 22)
- IMPA1 (inositol monophosphatase 1)
- KRTAP9-3 (keratin associated protein 9-3)
- LEPR (leptin receptor)
- LRRC58 (leucine rich repeat containing 58)
- LSM7 (LSM7 homolog, U6 small nuclear RNA and mRNA degradation associated)
- LTBP3 (latent transforming growth factor beta binding protein 3)
- MBNL1 (muscleblind like splicing regulator 1)
- MCL1 (MCL1 apoptosis regulator, BCL2 family member)
- MIF (macrophage migration inhibitory factor)
- MOB1A (MOB kinase activator 1A)
- MPC2 (mitochondrial pyruvate carrier 2)
- MVP (major vault protein)
- MYADML2 (myeloid associated differentiation marker like 2)
- NFX1 (nuclear transcription factor, X-box binding 1)
- NME5 (NME/NM23 family member 5)
- NUP88 (nucleoporin 88)
- PAICS (phosphoribosylaminoimidazole carboxylase and phosphoribosylaminoimidazolesuccinocarboxamide synthase)
- PBRM1 (polybromo 1)
- PLS3 (plastin 3)
- PNKP (polynucleotide kinase 3'-phosphatase)
- PNLIPRP1 (pancreatic lipase related protein 1)
- PRKACA (protein kinase cAMP-activated catalytic subunit alpha)
- PRSS3 (serine protease 3)
- RAB25 (RAB25, member RAS oncogene family)
- REX1BD (required for excision 1-B domain containing)
- RHOC (ras homolog family member C)
- RXRG (retinoid X receptor gamma)
- S100A16 (S100 calcium binding protein A16)
- S100A4 (S100 calcium binding protein A4)
- SERPINB1 (serpin family B member 1)
- SLC2A3 (solute carrier family 2 member 3)
- SPINK1 (serine peptidase inhibitor Kazal type 1)
- STARD3 (StAR related lipid transfer domain containing 3)
- STIM1 (stromal interaction molecule 1)
- STK39 (serine/threonine kinase 39)
- TPD52L1 (TPD52 like 1)
- TPPP3 (tubulin polymerization promoting protein family member 3)
- TTR (transthyretin)
- UNC93B1 (unc-93B1 regulator of TLR signaling)
- VPS28 (VPS28 subunit of ESCRT-I)
- VTN (vitronectin)
- YIF1A (Yip1 interacting factor homolog A, membrane trafficking protein)

Study: PMID:12919955
Link: http://genesigdb.org/genesigdb/signaturedetail.jsp?signatureId=12919955-table1
